exon snps damage in polyphen 0r sift
Homo sapiens, Enrichr library Enrichr Users Contributed Lists 2020

Set type: gene lists contributed by users
Resource: https://maayanlab.cloud/Enrichr

Genes (169):
ABCA1, PLD2, ABCA9, MEGF6, BCL2A1, ZNF718, GBP2, TEX101, OR5M9, OR52L1, DMGDH, FGFRL1, PCDHGB2, ACOT11, FCGR3A, ITGB4, NDUFA10, IL38, DHDH, TMED5, SENP7, CHPT1, NOB1, FAM151A, P2RX7,
FCGR3B, CDCA2, RSPH4A, CMYA5, LGALS3, LENG1, MRPS7, SLC28A1, NCAN, UMODL1, FBXL5, ZNF726, ZNF90, UNC93A, PCDHGA4, ZNF117, PPAN-P2RY11, CHRNB1, NOBOX, NLRP12, ZNF595, ATP4A, PCDHB7, TSPEAR, CD6,
HLA-DQA1, CD209, OR8U8, NKAIN4, ZNF598, EFNA3, CPAP, B4GALT2, KRT76, HLA-DQA2, MDN1, SPATA22, PKD1L3, OR10A4, PIGZ, SIGLEC5, RPAP1, PCDHGA3, SIRPG, CEP89, SPINK6, FAM135A, ABO, PCDHGB1, PIGC,
SLC7A9, FLT3, ADD1, MYO7B, OR52L2P, ZBED5, KRT12, ZNF490, SLC2A8, AGBL3, GRIN3B, DNMT1, OR10A2, GBP3, TTC21A, OR5D18, MYO15A, GGA3, MAP1S, PPAN, CUBN, GBP1, RNF43, AHSG, KRT5,
KRTAP12-2, AKR7A2, OVCH2, CLIP1, AKR7L, ERAP1, GBP7, DSG1, TMEM106C, PCDHGA1, MYO1H, ATAD5, SIGLEC14, CDX1, SIRPB1, KCNK15, SPATS1, UBAP2, PUS3, LRP2, NRXN2, OR6B2, ZNRF4, ZNF716, PSORS1C2,
PLEK, ZNF732, CACNA1S, MRPL9, CLCA2, LACTB, ZNF728, PKD1L1, SFTPB, HYLS1, CNNM1, ANKRD12, DCBLD2, AKR7A3, PCDHGA2, ANKLE1, USHBP1, COL2A1, SCAF11, KLK1, DYNC2H1, MPDU1, KRTAP12-3, FHL5, FPR1,
COG4, KRT32, RHCG, ZNF708, ZBTB4, NUAK1, OR10A5, GBP4, DLG1, ITGAE, TBL2, ST3GAL6, CD101, DPP7, CAPN1, OR10AD1, ALOX15B, BAG3, FMO3
